Organism: Homo sapiens
Source: DSigDB
Evidence: ChEMBL activity

Targets (6):
- CYP1A2 (cytochrome P450 family 1 subfamily A member 2): AC50 1000.0 nM
- HSD17B10 (hydroxysteroid 17-beta dehydrogenase 10): Potency 31622.8 nM
- CYP2C9 (cytochrome P450 family 2 subfamily C member 9): AC50 3981.07 nM; Potency 3981.1 nM
- ATM (ATM serine/threonine kinase): Potency 1122.0 nM
- KDM4E (lysine demethylase 4E): Potency 7079.5 nM
- CYP2C19 (cytochrome P450 family 2 subfamily C member 19): Potency 15848.9 nM; AC50 15848.9 nM

Compound: 4450-98-0
